Panel: Defects of intrinsic and innate immunity
Species: Homo sapiens
Database: PanelApp Australia gene panels (green: diagnostic grade; amber: borderline; red: low evidence)
Description: This panel contains genes that cause defects in intrinsic and innate immunity, including the following: - Mendelian susceptibility to mycobacterial disease (MSMD) - Epidermodysplasia verruciformis (HPV) - Predisposition to severe viral infection - Herpes simplex encephalitis (HSE) - Predisposition to mucocutaneous candidiasis - Other inborn errors of immunity related to non-haematopoietic tissues - Other inborn errors of immunity related to leukocytes Updated with the July 2024 International Union of Immunological Societies Inborn Errors of Immunity Committee classifications. This panel was originally developed for the Melbourne Genomics Immunology Flagship by Dr Vanessa Bryant (Walter and Eliza Hall Institute) and Dr Charlotte Slade (Royal Melbourne Hospital).
Parent terms: is a Immunological disorders

Genes on the panel (86):
- GTF3A (general transcription factor IIIA): red, (biallelic; herpes simplex encephalitis MONDO:0012521) PMID:36399538
- IFNGR2 (interferon gamma receptor 2): green, (biallelic; Immunodeficiency 28, mycobacteriosis, MIM# 614889) PMID:15924140 PMID:18625743
- RNASEL (ribonuclease L): amber, (biallelic; Multisystem inflammatory syndrome, MONDO:0035375, RNASEL-related) PMID:36538032 PMID:9351818
- IL12RB2 (interleukin 12 receptor subunit beta 2): red, (both monoallelic and biallelic; Immunodeficiency disease MONDO:0021094, IL12RB1-related; Susceptibility to mycobacteria and Salmonella) PMID:30578351 PMID:31158284
- DBR1 (debranching RNA lariats 1): green, (biallelic; encephalitis, acute, infection (viral)-induced, susceptibility to, 11 MONDO:0030334) PMID:39023559 PMID:29474921
- TLR3 (toll like receptor 3): green, (unknown)
- FCGR3A (Fc gamma receptor IIIa): amber, (biallelic; Immunodeficiency 20, MIM# 615707) PMID:8874200 PMID:23006327
- PSENEN (presenilin enhancer, gamma-secretase subunit): green, (monoallelic; Acne inversa, familial, 2, with or without Dowling-Degos disease MIM#613736) PMID:20929727 PMID:21412258
- TICAM1 (TIR domain containing adaptor molecule 1): green, (unknown)
- IL17RC (interleukin 17 receptor C): green, (biallelic; Candidiasis, familial, 9, MIM# 616445; MONDO:0014642) PMID:25918342
- LY96 (lymphocyte antigen 96): red, (biallelic; Inborn error of immunity, MONDO:0003778, LY96-related) PMID:36462957
- RORC (RAR related orphan receptor C): green, (biallelic; Immunodeficiency 42, MIM# 616622) PMID:26160376
- IRF4 (interferon regulatory factor 4): green, (monoallelic; Immunodeficiency 131, MIM# 621097)
- MAPK8 (mitogen-activated protein kinase 8): amber, (monoallelic; Chronic mucocutaneous candidiasis; Connective tissue disorders) PMID:31784499
- IL17F (interleukin 17F): red, (monoallelic; Candidiasis, familial, 6, autosomal dominant, MIM# 613956) PMID:21350122
- TLR7 (toll like receptor 7): green, (x-linked; Immunodeficiency 74, COVID-19-related, X-linked MONDO:0026767) PMID:32706371 PMID:35708626
- IRAK2 (interleukin 1 receptor associated kinase 2): amber, (biallelic; Immune dysregulation, MONDO:0957790, IRAK2-related) PMID:39299377 PMID:42168171
- NBAS (NBAS subunit of NRZ tethering complex): green, (biallelic; Short stature, optic nerve atrophy, and Pelger-Huet anomaly MIM#614800; Infantile liver failure syndrome 2 MIM#616483) PMID:26073778 PMID:26286438
- TMC8 (transmembrane channel like 8): green, (biallelic; Epidermodysplasia verruciformis 2, MIM# 618231) PMID:34459021 PMID:28646613
- IL12RB1 (interleukin 12 receptor subunit beta 1): green, (biallelic; Immunodeficiency 30, MIM# 614891) PMID:9603733 PMID:9603732
- TMC6 (transmembrane channel like 6): green, (unknown)
- TBX21 (T-box transcription factor 21): amber, (biallelic; Immunodeficiency 88, MIM# 619630; Susceptibility to mycobacterial disease)
- OAS2 (2'-5'-oligoadenylate synthetase 2): green, (biallelic; Autoinflammation and autoimmunity, systemic, with immune dysregulation 2, MIM# 621409) PMID:36538032
- IFNAR2 (interferon alpha and beta receptor subunit 2): green, (biallelic; immunodeficiency 45 MONDO:0014727) PMID:35442417 PMID:26424569
- MYD88 (MYD88 innate immune signal transduction adaptor): green, (biallelic; Immunodeficiency 68, MIM# 612260) PMID:18669862 PMID:20538326
- IFIH1 (interferon induced with helicase C domain 1): green, (biallelic; Immunodeficiency 95 MIM#619773) PMID:28606988 PMID:29018476
- OSTM1 (osteoclastogenesis associated transmembrane protein 1): green, (biallelic; Osteopetrosis, autosomal recessive 5 MIM#259720) PMID:12627228 PMID:15108279
- SNORA31 (small nucleolar RNA, H/ACA box 31): green, (monoallelic; encephalitis, acute, infection-induced, susceptibility to MONDO:0800174) PMID:31806906
- ISG15 (ISG15 ubiquitin like modifier): green, (biallelic; Immunodeficiency 38, MIM# 616126) PMID:25307056 PMID:22859821
- IRAK4 (interleukin 1 receptor associated kinase 4): green, (biallelic; Immunodeficiency 67, MIM# 607676) PMID:26825884 PMID:17878374
- TNFRSF11A (TNF receptor superfamily member 11a): green, (biallelic; Osteopetrosis, autosomal recessive 7 MIM#612301) PMID:18606301 PMID:32048120
- CXCR4 (C-X-C motif chemokine receptor 4): green, (monoallelic; WHIM syndrome 1, MIM# 193670) PMID:12692554 PMID:15536153
- IFNAR1 (interferon alpha and beta receptor subunit 1): green, (biallelic; immunodeficiency 106, susceptibility to viral infections MONDO:0030970) PMID:35442418 PMID:31270247
- PSEN1 (presenilin 1): green, (monoallelic; ?Acne inversa, familial, 3 MIM#613737) PMID:20929727 PMID:32048120
- IL23R (interleukin 23 receptor): green, (biallelic; Immunodeficiency disease, MONDO:0021094; Susceptibility to mycobacteria and Salmonella) PMID:30578351 PMID:35829840
- CIB1 (calcium and integrin binding 1): green, (biallelic; Epidermodysplasia verruciformis 3	618267; HPV infections and cancer of the skin) PMID:30068544
- IFNGR1 (interferon gamma receptor 1): green, (both monoallelic and biallelic; Immunodeficiency 27A, mycobacteriosis, AR, MIM# 209950; Immunodeficiency 27B, mycobacteriosis, AD, MIM# 615978) PMID:7815885 PMID:8960475
- TNFSF11 (TNF superfamily member 11): green, (biallelic; Osteopetrosis, autosomal recessive 2 MIM#259710) PMID:17632511 PMID:32048120
- RANBP2 (RAN binding protein 2): green, (monoallelic; {Encephalopathy, acute, infection-induced, 3, susceptibility to} MIM#608033) PMID:19118815 PMID:25128471
- JAK1 (Janus kinase 1): amber, (biallelic; Susceptibility to mycobacteria and viruses; Viral infections) PMID:28008925 PMID:30671064
- PLEKHM1 (pleckstrin homology and RUN domain containing M1): green, (biallelic; Osteopetrosis, autosomal recessive 6 MIM#611497) PMID:17404618 PMID:32048120
- IL17RA (interleukin 17 receptor A): green, (biallelic; Immunodeficiency 51, MIM# 613953; MONDO:0013500) PMID:21350122 PMID:27930337
- NOS2 (nitric oxide synthase 2): red, (biallelic; inborn error of immunity MONDO:0003778) PMID:31995689
- TYK2 (tyrosine kinase 2): green, (biallelic; Immunodeficiency 35, MIM# 611521) PMID:17088085 PMID:17521577
- NCSTN (nicastrin): green, (monoallelic; Acne inversa, familial, 1 MIM#142690) PMID:20929727 PMID:21412258
- OAS1 (2'-5'-oligoadenylate synthetase 1): red, (biallelic; Multisystem inflammatory syndrome in children and adults MONDO:0035375) PMID:36538032
- IFNG (interferon gamma): amber, (biallelic; inherited susceptibility to mycobacterial diseases MONDO:0019146) PMID:32163377 PMID:38363432
- IRF3 (interferon regulatory factor 3): amber, (monoallelic; encephalitis, acute, infection-induced, susceptibility to MONDO:0800174) PMID:20660188 PMID:32972995
- TIRAP (TIR domain containing adaptor protein): red, (biallelic; Staphylococcal disease during childhood) PMID:28235196
- UNC93B1 (unc-93B1 regulator of TLR signaling): amber, (biallelic; Encephalopathy, acute, infection-induced (herpes-specific), susceptibility to, 1) PMID:16973841 PMID:29768176
- TRAF3IP2 (TRAF3 interacting protein 2): green, (biallelic; Candidiasis, familial, 8, MIM# 615527) PMID:34289170 PMID:33825088
- POLR3C (RNA polymerase III subunit C): amber, (monoallelic; varicella zoster infection MONDO:0005608) PMID:28783042
- RPSA (ribosomal protein SA): green, (monoallelic; Asplenia, isolated congenital, MIM# 271400) PMID:23579497
- RIPK3 (receptor interacting serine/threonine kinase 3): amber, (biallelic; Hereditary susceptibility to infections, MONDO:0015979, RIPK3-related) PMID:37083451
- MAP1LC3B2 (microtubule associated protein 1 light chain 3 beta 2): red, (monoallelic; Hereditary susceptibility to infection, MONDO:0015979, MAP1LC3B2 -related; Mollaret s meningitis (recurrent lymphocytic meningitis) due to HSV2) PMID:35748970 PMID:33310865
- CARD9 (caspase recruitment domain family member 9): green, (biallelic; Candidiasis, familial, 2, autosomal recessive, MIM# 212050; Predisposition to invasive fungal disease, MONDO:0008905) PMID:19864672 PMID:23335372
- IRF9 (interferon regulatory factor 9): amber, (biallelic; immunodeficiency 65, susceptibility to viral infections MONDO:0032848) PMID:30826365 PMID:30143481
- TBK1 (TANK binding kinase 1): green, (both monoallelic and biallelic; Hereditary predisposition to infections, MONDO:0015979, TBK1-related) PMID:34363755 PMID:22851595
- POLR3A (RNA polymerase III subunit A): amber, (monoallelic; varicella zoster infection MONDO:0005608) PMID:28783042 PMID:29728610
- TRAF3 (TNF receptor associated factor 3): red, (monoallelic; {?Encephalopathy, acute, infection-induced (herpes-specific), susceptibility to, 5}, MIM# 614849) PMID:20832341
- CYBB (cytochrome b-245 beta chain): green, (x-linked; Chronic granulomatous disease, X-linked, MIM# 306400) PMID:2556453 PMID:1710153
- GCC2 (GRIP and coiled-coil domain containing 2): amber, (biallelic; Inborn error of immunity, MONDO:0003778, GCC2-related) PMID:39813120
- ZNFX1 (zinc finger NFX1-type containing 1): green, (biallelic; immunodeficiency 91 and hyperinflammation MONDO:0030491) PMID:33872655
- LY9 (lymphocyte antigen 9): green, (biallelic; Inborn error of immunity, MONDO:0003778, LY9-related) PMID:40446017
- IRF8 (interferon regulatory factor 8): green, (both monoallelic and biallelic; Immunodeficiency 32A, mycobacteriosis, autosomal dominant, MIM# 614893; Immunodeficiency 32B, monocyte and dendritic cell deficiency, autosomal recessive, MIM# ) PMID:21524210 PMID:27893462
- IRAK1 (interleukin 1 receptor associated kinase 1): red, (x-linked; Susceptibility to bacterial infections) PMID:28069966
- IRF7 (interferon regulatory factor 7): green, (biallelic; Immunodeficiency 39, MIM# 616345) PMID:25814066 PMID:15800576
- TCIRG1 (T cell immune regulator 1, ATPase H+ transporting V0 subunit a3): green, (biallelic; Osteopetrosis, autosomal recessive 1 MIM#259700) PMID:10888887 PMID:31938717
- STAT2 (signal transducer and activator of transcription 2): green, (unknown)
- TLR4 (toll like receptor 4): red, (biallelic; Inflammatory bowel disease MONDO:0005265) PMID:32042729 PMID:31442584
- IKBKE (inhibitor of nuclear factor kappa B kinase subunit epsilon): amber, (monoallelic; Encephalitis, acute, infection-induced, susceptibility to, MONDO:0800174, IKBKE-related) PMID:37937644
- SPPL2A (signal peptide peptidase like 2A): green, (biallelic; Immunodeficiency 86, mycobacteriosis MIM#619549) PMID:30127434 PMID:37931111
- APOL1 (apolipoprotein L1): red, (monoallelic; {Glomerulosclerosis, focal segmental, 4, susceptibility to} 612551)
- HMOX1 (heme oxygenase 1): green, (biallelic; Heme oxygenase-1 deficiency, MIM#	614034; Asplenia) PMID:21088618 PMID:9884342
- CLCN7 (Cl-/H+ antiporter 7): green, (biallelic; Osteopetrosis, autosomal recessive 4 MIM#611490) PMID:11207362 PMID:15231021
- CASP4 (caspase 4): red, (biallelic; Hereditary susceptibility to infection, MONDO:0015979, CASP4-related; Susceptibility to meliodiosis)
- IRF1 (interferon regulatory factor 1): green, (biallelic; Immunodeficiency 117, mycobacteriosis, autosomal recessive, MIM# 620668) PMID:36736301
- ATG4A (autophagy related 4A cysteine peptidase): red, (x-linked; infectious meningitis MONDO:0004796) PMID:33310865
- SNX10 (sorting nexin 10): green, (biallelic; Osteopetrosis, autosomal recessive 8 MIM#615085) PMID:22499339 PMID:23123320
- MCTS1 (MCTS1 re-initiation and release factor): green, (x-linked; Inherited susceptibility to mycobacterial diseases, MONDO:0019146, MCTS1-related) PMID:37875108
- CASP1 (caspase 1): red, (biallelic; Inborn error of immunity, MONDO:0003778, CASP1-related; Absent IL18 and lymphopenia but no clinical disease) PMID:41101739
- POLR3F (RNA polymerase III subunit F): red, (monoallelic; Immunodeficiency 101 (varicella zoster virus-specific), MIM# 619872) PMID:30211253
- TLR8 (toll like receptor 8): green, (x-linked; Immunodeficiency 98 with autoinflammation, X-linked, MIM# 301078) PMID:33512449 PMID:34981838
- STAT1 (signal transducer and activator of transcription 1): green, (unknown)
- IL12B (interleukin 12B): green, (biallelic; Immunodeficiency 29, mycobacteriosis, MIM# 614890) PMID:9854038 PMID:11753820
- IL18BP (interleukin 18 binding protein): amber, (biallelic; {Hepatitis, fulminant viral, susceptibility to} 618549) PMID:31213488 PMID:41334112
